Transcription factor: SON (SON DNA and RNA binding protein)
Species: Homo sapiens
Database: ChEA3 tissue library, ovary
Content: genes co-expressed with the factor in samples of this tissue

Co-expressed genes (300):
DELEC1, MATR3, RP11-524L6.4, DYNC2I1, MYL6P4, BNIP3P41, ZNF641, KRT18P14, ZC3H6, WDR19, SYNRG, ACTG1P4, PLXDC2, FNBP1P1, RP4-701O16.5, ARID4B, MIPEPP1, TRRAP, ATP2B4, UPF2, PGAM1P11, RP1-13D10.2, RPL3L, ZNF662, HMGB3P11,
MTCO3P16, ABCB10P1, CNOT2, RP11-775J23.2, SPEN, POLR2J2, CDC73, DNAJC5B, GMPS, FAAP24, GXYLT1P3, RP11-629F19.1, SOS1, PLEKHM3, HTR5BP, DCAF10, RP11-465I4.3, HMGB3P22, CNPY1, GXYLT1P4, CHRM5, SETD6, PRAMEF18, PEAK1, MAGEB10,
AFF4, RP11-454F8.2, MAPRE1P1, BRWD1, RP11-484L7.1, VN1R21P, RP11-383G6.4, XRCC6P2, AL590763.5, IL17RD, RP11-631M21.7, RP11-608O8.2, AC005307.3, NECAP1P2, RP11-216N14.7, HNRNPKP1, NCOA1, RP11-323K10.1, TCEAL5, HMGB1P17, THAP12P4, IGKV1D-42, RP11-560B16.5, RP11-485B17.10, GALP,
MLECP1, CTD-2593A12.3, OR4A43P, CKAP2L, ACTG1P23, RP11-391J13.1, IGHV3-75, RP11-210K20.6, ASXL2, OR4D5, RPSAP68, RP6-127F18.2, TEP1, H3P38, OR56A7P, RP11-758H6.1, SSR1P2, EI24P3, RP11-504E21.1, ADAM20P3, STAT2, RP11-487I5.4, DRC11, SAP18P3, RBMX2P5,
TAS2R39, SDHAP1, RP11-400G3.3, OR4A7P, OR7E26P, DHRS7C, AP001425.14, OR7E35P, ZNF789, SPG11, MBL3P, TRIM38, WNK1, MTATP6P4, RP11-187E13.3, SECISBP2L, MTHFD2P7, HNRNPA1P28, CALHM5, CCKAR, DDX11L8, RP11-192M23.1, RP11-430G17.1, CTD-2299E8.1, ASS1P5,
CLPS, CTB-23I7.3, THRAP3, KLRK1, CTC-490E21.13, BRD9P1, RP11-25J3.2, RP11-216N21.1, FOXN1, RP11-777B9.1, RP11-147B8.4, RP11-680E19.1, RP11-420O16.2, AC241377.1, KMT2C, UBN2, MAGEE2, SLC12A6, KB-1562D12.3, ZNF608, CARD6, IQUB, RP11-546B8.3, SEPTIN12, RP11-1167A19.6,
GRIK2, RPS4XP14, TCF12, API5P1, GEMIN6, KIF1B, PEBP4, FTHL17, MKRN3, CTD-2315A10.2, RP11-440D17.2, ARHGAP23P1, EPS15, GUSBP8, RP11-561O4.1, RP11-794C22.2, TRPV6, IGHV1OR16-2, RCBTB2P1, AGO3, EPC1, DRICH1, HNRNPLP1, AC005040.3, RPL7L1P9,
OPRPN, SIGLEC9, HVCN1, TMEM105, TRAV10, SMIM2, DDX17, WDR93, CHRM1, LY9, OR3A3, SCAF11, KDM1B, RP11-314N2.2, SPACA5, SLC6A6P1, RP11-345E19.2, RP11-737O24.3, RP11-434C1.6, PUM2, BOD1L2, VPS13D, SUCLA2P2, INSC, AC074141.3,
RP11-65N13.6, MISFA, MKRN4P, RPL36AP48, RAPGEF6, OR7A3P, RP11-177A2.5, RP11-780M14.1, ZNF518A, BMPR2, RELCH, EP300, RP11-1003J3.1, PROX1, RP11-123C21.2, RP11-318K12.1, RP11-15G8.1, RPL32P3, SCGB3A2, AC009060.2, RP3-391O22.3, PRELP, AXIN2, LEFTY2, MDGA2,
SIGLECL1, RP11-497J7.4, MAP3K12, KIAA1958, ASH1L, USP9X, TXLNG, SUGP2, ARHGAP28, SOS2, GEN1, ZKSCAN1, RP3-486D24.1, ZNF678, FTH1P3, DBIL5P2, SLC38A8, ITK, EBAG9, DDI1, SRRM4, PCNT, TBC1D3I, PIGM, RAB6D,
TMEM182, CFAP65, ALMS1, MAN1C1, ZDHHC21, IFT38, SPTAN1, BCL7B, CEP68, CCNB3, IFT80, ZNF808, HTN1, MPHOSPH9, LZTFL1, LRRC37A, SLC35F5, B3GALNT1P1, RP11-41L14.1, SNX18P1Y, SPATA31G1, ATF7IP, AFF1, ANP32BP1, RP11-33O4.2,
DDI2, RLN3, RGSL1, SNX30, MOXD2P, VPS52, APOBEC3C, THAP6, WBP11P1, EIF2AK2, AKAP9, CTAGE8, AC079753.5, TTC3, BTF3L4P1, ZC3H11A, ZNF532, NR2C2, SHPRH, AC007237.2, NIPSNAP3B, SNX18P7, RIC3, LRRC14B, ZNF578
